Organism: Drosophila melanogaster
Source: Gene Ontology annotations
Aspect: cellular component
Evidence codes: IBA biological aspect of ancestor; IDA direct assay; IEA electronic annotation; ISS sequence or structural similarity; NAS non-traceable author statement

Genes annotated directly (8):
- Cog1 (Component of oligomeric golgi complex 1): part of, IDA PMID:25453831; NAS PMID:31381138; IEA
- Cog2 (Component of oligomeric golgi complex 2): part of, IDA PMID:25453831; NAS PMID:31381138; IBA; ISS PMID:7962052
- Cog3 (Component of oligomeric golgi complex 3): part of, IDA PMID:25453831; NAS PMID:31381138; ISS; IBA
- Cog4 (Component of oligomeric golgi complex 4): part of, IDA PMID:25453831; NAS PMID:31381138; ISS; IBA
- Cog6 (Component of oligomeric golgi complex 6): part of, IDA PMID:25453831; NAS PMID:31381138; IEA; IBA
- Cog7 (Component of oligomeric golgi complex 7): part of, IDA PMID:25453831; NAS PMID:31381138; IEA; IBA
- Cog8 (Component of oligomeric golgi complex 8): part of, IDA PMID:25453831; NAS PMID:31381138; IEA; IBA
- fws (four way stop): part of, IDA PMID:25453831; NAS PMID:31381138; IEA; IBA

GO term: COG complex
A multisubunit tethering complex of the CATCHR family (complexes associated with tethering containing helical rods) that has a role in tethering vesicles to the Golgi prior to fusion. Composed of 8 subunits COG1-8.
Identifier: GO:0017119
Synonyms: conserved oligomeric Golgi complex; Golgi transport complex
Parent terms: is a vesicle tethering complex; part of Golgi apparatus
